Organism: Mus musculus
Source: miEAA, GO Annotations indirect mature

microRNAs (9):
- mmu-miR-124-3p
- mmu-miR-15a-5p
- mmu-miR-17-5p
- mmu-miR-185-5p
- mmu-miR-1943-5p
- mmu-miR-3473a
- mmu-miR-425-5p
- mmu-miR-882
- mmu-miR-883b-5p

microRNA set: calcium-release channel activity (GO:0015278)
